pyloric sphincter
Mus musculus, Alliance of Genome Resources curated wild-type expression

Identifier: EMAPA:19251
Parent terms: part of stomach pyloric region
Aspect: anatomical structure

Genes expressed here (3):
- Sost (sclerostin): (TS27, knock-in reporter) PMID:23994639
- Acta2 (actin alpha 2, smooth muscle, aorta): (TS26, immunohistochemistry) PMID:19660448; (TS22, immunohistochemistry) PMID:19660448
- Nkx6-3 (NK6 homeobox 3): (TS22, RNA in situ) PMID:16297379
